Organism: Homo sapiens
Source: Harmonizome dataset PFOCR Pathway Figure Associations 2024
Set type: pathway
Association: protein-pathway associations extracted from figures in published literature
Measurement: association by literature curation

Genes (12):
- CSNK2A1 (casein kinase 2 alpha 1)
- FOXK2 (forkhead box K2)
- IGF2BP2 (insulin like growth factor 2 mRNA binding protein 2)
- MORC2 (MORC family CW-type zinc finger 2)
- PIAS1 (protein inhibitor of activated STAT 1)
- PIAS4 (protein inhibitor of activated STAT 4)
- RNF146 (ring finger protein 146)
- RNF168 (ring finger protein 168)
- SENP1 (SUMO specific peptidase 1)
- SUMO1 (small ubiquitin like modifier 1)
- SUMO3 (small ubiquitin like modifier 3)
- TRIM28 (tripartite motif containing 28)

Gene set: PMC11155398__F2
Biological significance manipulated by SUMOylation in tumors (Pathway Figure Optical Character Recognition, )
Study: PMC11155398
Link: https://pfocr.wikipathways.org/figures/PMC11155398__F2.html
